# Congenital goiter

Organism: Homo sapiens
Source: Enrichr library DisGeNET
Set type: genes associated with a disease
Resource: https://www.disgenet.org

Genes (9):
- ACHE (acetylcholinesterase (Yt blood group))
- DECR1 (2,4-dienoyl-CoA reductase 1)
- DUOX2 (dual oxidase 2)
- DUOXA2 (dual oxidase maturation factor 2)
- NKX2-1 (NK2 homeobox 1)
- TG (thyroglobulin)
- TPO (thyroid peroxidase)
- TSHR (thyroid stimulating hormone receptor)
- TTF1 (transcription termination factor 1)
